microRNA set: Polr3a
Species: Mus musculus
Database: miEAA, miRTarBase mature

microRNAs (1):
mmu-miR-15a-5p
